# Embryonal Carcinoma Stem Cells

Organism: Homo sapiens
Source: miEAA, miRWalk Organs mature

microRNAs (4):
- hsa-miR-125b-5p
- hsa-miR-383-5p
- hsa-miR-200c-3p
- hsa-miR-125a-5p
